Organism: Homo sapiens
Source: KEA3, STRING.bind library
Content: physical partners from STRING

Interacting proteins (33):
JUNB STRN4 MAPK8IP3 RDX YES1 STRN CRK STRN3 CRKL MAPK9 SRC MAPK8IP2 SPAG9 APBB2 ARR3 VCAM1 MSN MAPKBP1 H2BC1 MAPK8 HAX1 WDR62 ARRB2 JUN IMPDH2
WDR64 ATM MAPK8IP1 LCP1 SARM1 EZR MAP2K7 JUND

Kinase: MAPK10 (mitogen-activated protein kinase 10)
